# D458 Med

Organism: Homo sapiens
Source: Enrichr library DepMap WG CRISPR Screens Broad CellLines 2019
Set type: genes whose CRISPR knockout reduces the fitness of a cancer cell line
Resource: https://depmap.org/

Genes (376):
NCDN, MRPL51, CLPS, ALX3, DROSHA, CUEDC1, ATP1B3, PTAR1, KCNJ4, LARP1, TSLIG1, SCAF8, SLC4A5, ICMT, NEUROD1, RNF126, OGFOD1, CCDC77, NAGLU, ENPP7, PUM1, PPM1D, RRAGC, ABCG1, CTU1,
ADAM11, SLC30A9, DIDO1, FURIN, CARS2, VPS54, SEPHS1, ZNF133, PLEKHN1, IRX3, PNISR, USH1G, DPPA3, PTP4A2, ARHGAP9, COXFA4, CDS2, DCPS, ATIC, UCHL5, SEC31A, PCDHGB3, EIPR1, LIMD2, CD2BP2,
HSF5, CCNL2, CIP2A, CORO6, RBSN, MXRA7, COG7, CENPP, ADSS2, H1-4, RNASEH2B, GATAD2A, ODR4, ZBTB7A, CDH5, TMED10, KRT17, RBM4, AP1M1, SLC16A3, BRD8, SLC16A1, MRPL46, MEN1, TFB1M,
LINC02875, TBP, GTPBP10, DDX19B, SCO1, TIPRL, TRMT6, CDK2AP2, PDCD6IP, UMPS, CNPY2, MYO18A, PPP6R3, OGDH, SLC2A1, UCN, CRAMP1, PPIAL4D, COG6, KIF2C, ABCB10, CDK8, PARD6B, NUP50, C19orf25,
VPS45, POLE3, EIF4EBP1, UBE2S, RAD54L, PTMA, KLHDC8A, NMNAT1, PTCD1, OXSM, LURAP1, CAD, HK2, MAEA, DTX2, TAF5L, CCDC144A, PA2G4, UBE2Z, CHRND, ATXN7L3, RFK, MRPL44, HCRTR1, SAMD4A,
NDUFB7, CDIN1, DCAF4, RPUSD4, VDAC1, RFX5, NDUFB9, WARS2, PGP, MEAK7, FCGR1BP, LIN37, NSRP1, LIN54, RHEB, SPICE1, ZSWIM7, NXT1, MDM2, RC3H1, NEK2, RNF181, TRMT10C, COX4I1, C6orf15,
PAICS, IER3IP1, TEPSIN, HSP90AB1, KNTC1, RAD1, RNASEH2A, PCED1B, KIF18B, SUPT20H, CEP55, TMEM59L, CAPRIN1, RALA, SLX9, COX11, ATP6V0D1, XRCC4, CEP152, RNF123, PCSK9, DPH2, OR2A4, SPTAN1, TAF12,
TDP2, MRPS2, BAG6, STRA13, RND2, RPL13A, JTB, MTMR4, KCNA10, CSH2, CHRNG, PRUNE1, OST4, EFR3A, TMEM200B, PIGB, MRPL23, CEP44, FH, SPMAP1, CHTF18, FANCF, RAC3, GATB, ZNF511,
IGF1R, REXO2, CSNK2A1, MALSU1, FPGS, E2F3, TRAPPC2L, RBX1, GON4L, KMT5A, UXS1, CTBP2, SGPP1, GABPB1, MRPL48, MLX, OR4N2, RHOA, COIL, SCPEP1, CYB5R4, PHC2, BRD7, IRS2, DPPA5,
FANCM, PEF1, ARF6, EPC2, CIT, TMEM240, GLRX3, COA3, HEXIM1, CEP135, RFC1, SMG8, FKBP8, CCNC, COX19, MRM2, ACD, OSBP, C17orf58, TSC22D2, LARP4, ZNF506, CHTOP, PCM1, GOLGA6L6,
TVP23C, DLGAP5, TAF6L, POLQ, BOD1L1, CCSAP, MUS81, TRIP12, ACOT12, SPATA31A5, ZNF622, SETD5, MAPKAP1, METTL23, PSMF1, NDUFA10, RPIA, FMO1, TADA2B, SRD5A3, NPM3, TMCO6, CABP4, COA6, CCNF,
ATMIN, VAPA, GTF2H2, XRCC1, SOX15, POC1A, TMEM167A, MRPL22, RAB18, NSUN4, WDR54, AHCYL1, FOXL2, TTC22, WBP1L, NPIPB5, ZBTB18, TUBD1, CASZ1, COA5, ATP5MG, NEMF, BEND3, STUB1, NUP37,
ASB6, GPI, QRICH1, FDX1, RBM33, PPME1, PI4KB, SLC16A5, DMRTA2, APC, USP17L5, ADAT3, LCMT1, TWF1, MBTD1, EED, MSRB1, MTRFR, PRPF39, TYMS, AGPAT1, PLEKHM1, MRPS15, MED15, TTC14,
KDSR, CEP295, GPX2, OVGP1, OVCA2, ABHD17A, TBC1D31, PFAS, SCRT1, KLF16, ZNF469, UBE2J2, SGCE, LIG1, ASF1A, GET4, TTLL5, ARID3A, NOA1, PARN, PNPO, LIN28B, DPH1, WDTC1, CAMLG,
WRAP73, PPM1J, ARRDC1, RMND5A, CPD, BRPF1, AP1G1, DARS2, TADA1, PRAMEF17, SP2, PIP5K1A, ATP5MC1, RPUSD3, COQ6, H3-3B, YTHDF2, TMEM127, COX18, VPS72, ANKS6, HEATR3, DGKE, MRPL1, RFWD3,
SSH2
